Organism: Homo sapiens
Source: TISSUES (Jensen lab), knowledge channel; confidence from 1 to 5
Aspect: BrendaTissueOBO

Genes annotated directly: confidence 4, UniProtKB-RC (33):
- RSU1 (Ras suppressor protein 1)
- ERAP1 (endoplasmic reticulum aminopeptidase 1)
- UQCRC1 (ubiquinol-cytochrome c reductase core protein 1)
- ACAA2 (acetyl-CoA acyltransferase 2)
- DGAT2 (diacylglycerol O-acyltransferase 2)
- PARVA (parvin alpha)
- ASB14 (ankyrin repeat and SOCS box containing 14)
- RRAS (RAS related)
- SH3GLB2 (SH3 domain containing GRB2 like, endophilin B2)
- SDHA (succinate dehydrogenase complex flavoprotein subunit A)
- CD36 (CD36 molecule (CD36 blood group))
- ALDH2 (aldehyde dehydrogenase 2 family member)
- TPRA1 (transmembrane protein adipocyte associated 1)
- CAV1 (caveolin 1)
- PLIN1 (perilipin 1)
- ACAT1 (acetyl-CoA acetyltransferase 1)
- HSPD1 (heat shock protein family D (Hsp60) member 1)
- ANXA5 (annexin A5)
- ACACA (acetyl-CoA carboxylase alpha)
- ME1 (malic enzyme 1)
- ANXA6 (annexin A6)
- PNPLA8 (patatin like domain 8, phospholipase A2)
- GNAI1 (G protein subunit alpha i1)
- MRAP (melanocortin 2 receptor accessory protein)
- ATP5F1B (ATP synthase F1 subunit beta)
- C6orf89 (chromosome 6 open reading frame 89)
- AOC3 (amine oxidase copper containing 3)
- EHD2 (EH domain containing 2)
- GNAS (GNAS complex locus)
- CS (citrate synthase)
- THAP1 (THAP domain containing 1)
- HADHB (hydroxyacyl-CoA dehydrogenase trifunctional multienzyme complex subunit beta)
- ACP1 (acid phosphatase 1)

Term: white adipose tissue
The adipose tissue comprising the bulk of the body fat.
Identifier: BTO:0001456
Parent terms: is a adipose tissue
Child terms with annotated genes: adipocyte (31)
